Phenotype: decreased nucleosome occupancy at tRNA genes
Species: Schizosaccharomyces pombe
Database: PomBase single-locus phenotype annotations
Description: A cellular process phenotype observed in the vegetative growth phase of the life cycle in which nucleosome occupancy is lower than normal at tRNA genes. Nucleosome occupancy measures the tendency for DNA in a given region to be packaged into nucleosomes.
Identifier: FYPO:0005916
Synonyms: decreased nucleosome occupancy at tRNA genes during vegetative growth; decreased nucleosome occupancy in tRNA genes; reduced nucleosome occupancy at tRNA genes
Parent terms: is a decreased nucleosome occupancy

Genes whose perturbation gives this phenotype (1):
- bqt4 (integral nuclear inner membrane protein Bqt4): bqt4delta (deletion, Other) PMID:25798942
